OE19 OESOPHAGUS
Homo sapiens, Enrichr library Cancer Cell Line Encyclopedia

Set type: genes highly expressed in a cancer cell line relative to other lines
Resource: https://portals.broadinstitute.org/ccle/home

Genes (272):
ABO, ACE, ACO2, ACOT11, ADGRF4, AGFG2, AGR3, AK8, AKR1C4, ALDH3A1, ANKRD40CL, ANXA10, APOBEC1, AQP2, AQP5, AQP6, ARF3, ARHGAP27, ASCL2, AZGP1, B4GALNT3, BAIAP2L2, BCAS1, BTNL8, C2CD4A,
C2orf72, C4BPA, C6orf132, C9orf152, CA13, CA3, CACNA1H, CANT1, CAPN5, CAPN8, CAPN9, CARD18, CATSPERB, CCDC70, CCDC83, CCK, CDC42EP5, CDC5L, CDH17, CDHR5, CEP76, CHDH, CHRM1, CILP2, CIMIP2C,
CLDN2, CLEC2L, CLRN3, CNGB3, CNNM1, COQ8A, CRACR2B, CREG2, CTAG2, CTSE, CYP2S1, CYP3A5, CYP4F12, CYP4F2, DACT2, DBF4B, DEGS2, DGKQ, DNPH1, DQX1, EFNA3, EIF1, EPHX3, EPN1, EPN3,
EPS8L3, ERBB2, ERN2, EVX1, F5, FA2H, FAM3B, FAM3D, FCHO1, FFAR2, FFAR4, FOXA3, FOXP4, FRMD3, FSIP2, FUT2, GCOM1, GGTLC1, GIPR, GLYCTK, GPA33, GRB7, GRIN1, GSK3A, GUCA2A,
H1-7, HABP2, HAR1A, HDHD3, HGD, HID1, HIP1R, HMGCS2, HNF4A, HOXC12, HR, HSD11B1L, HSD11B2, HSD17B2, IDUA, IGFL2, IL22RA1, ITPKA, IYD, KCNE3, KCNQ1, KCNT1, KIF12, KLC4, KMT2D,
KRT6B, LGALS2, LGALS4, LMTK3, LOC100128893, LOC100129463, LOC100505730, LOC100506252, LOC113230, LOC400643, LRRC31, LRRC66, LRRC75B, LRSAM1, LTBP4, LYZ, LYZL4, MAPRE3, MCF2L, MDFI, MGAT3, MIB2, MIEN1, MMP28, MRPL14,
MRPL2, MRPS10, MRPS18A, MUC13, MUC5AC, MUC5B, MUC6, MYH4, MYO1A, NAPG, NDOR1, NELFB, NELL1, NHERF4, NOTUM, NPB, NSMF, OARD1, ODAM, OSBPL7, OTUB2, OVGP1, P3H4, PAQR8, PCSK7,
PCYT2, PGAP3, PGC, PHETA1, PHGR1, PHLDB3, PIWIL1, PLA2G2A, PLA2G4F, PLCD3, PLEKHG6, PLEKHM1, PLEKHS1, PNPLA2, POF1B, POLR1C, POU2AF3, PPFIA3, PPP1R37, PPP2R5D, PRKAG1, PRODH, PRSS3, PSAPL1, PSORS1C2,
PTGDS, RALBP1, RALYL, RAP1GAP, RBBP8NL, REG4, RGS5, RHBDL1, RIPK3, RNF133, RSPH1, S100A5, SACK1E, SAMD10, SAP25, SEMA4G, SFTA2, SGK2, SHISA6, SLC15A1, SLC26A9, SLC28A3, SLC44A4, SLC45A3, SLC5A1,
SLC9A2, SLC9A3, SLCO2B1, SMIM24, SNTN, SPACA4, SPATA3, SPDEF, SPINK1, SPINK4, SPIRE2, SPPL2B, SRC, SULT1B1, SULT1E1, SULT2B1, SYT5, TCN1, TEF, TFEB, TFF1, TM4SF5, TMEM52, TMEM62, TMEM63B,
TNFSF15, TNNI3, TPPP3, TRIM3, TSKU, TSPO2, TTC41P, UBR2, UGT1A6, UNC5CL, UNC93B1, UPK1A, USH1C, VAPA, VIL1, VILL, VSIG2, YIPF3, ZBTB7B, ZDHHC8BP, ZNF792, ZSCAN10
